GO term: O-acyl-L-carnitine transmembrane transport
Species: Rattus norvegicus
Database: Gene Ontology annotations
Description: The process in which O-acyl-L-carnitine is transported across a membrane.
Identifier: GO:1902616
Synonyms: O-acylcarnitine transmembrane transport
Parent terms: is a quaternary ammonium group transport; is a transmembrane transport
Aspect: biological process
Evidence codes: IEA electronic annotation; ISO sequence orthology; ISS sequence or structural similarity

Genes annotated directly (3):
- Slc22a1 (solute carrier family 22 member 1): involved in, ISS; IEA; ISO
- Slc25a20 (solute carrier family 25 member 20): involved in, IEA
- Slc25a29 (solute carrier family 25 member 29): acts upstream of or within, ISO

Shown not to apply (1):
- Slc25a29 : involved in, ISS; ISO
